Organism: Homo sapiens
Source: DSigDB
Evidence: PubChem bioassay activity

Targets (3):
- AHR (aryl hydrocarbon receptor): Potency 39.8107 uM
- NFE2L2 (NFE2 like bZIP transcription factor 2): Potency 27.306 uM
- PPARG (peroxisome proliferator activated receptor gamma): Potency 39.8107 uM

Compound: aldicarb
